Organism: Homo sapiens
Source: ChEA3 tissue library, innate immunity
Content: genes co-expressed with the factor in samples of this tissue

Co-expressed genes (300):
HSPE1P27, RP11-822E23.6, MTND5P19, CFAP100, FDPSP8, RP11-61D1.3, ADH1C, PABPC1P6, FAM27D1, CTD-2350C19.5, PABPC1P12, BCO1, AL355480.1, OR4C9P, PABPC1P13, RP11-1217F2.22, AC093166.2, RP11-10F11.3, PABPC1P8, CEACAMP3, PABPC1P9, CTC-352P4.1, UBTFL5, IGHV3-20, CTD-3018O17.5,
RP11-201O14.1, AC002310.10, OR1E1, CTD-2611O12.6, RP11-156G14.6, CRYBA1, FAM218A, RP11-241F15.1, RP11-395P16.1, DSG1, RP11-93I21.2, RP13-1056D16.2, PSMD10P1, RP11-161H23.8, PLIN1, RP11-737O24.3, AC233755.2, RP11-314N13.10, ACSM1, UBTFL1, EEF1DP1, IGKV3-11, KB-1027C11.4, NRAP, ZMYM1,
RPL23AP75, PGBD1, PCNAP3, CFL1P5, LRRC37A11P, RP11-674I16.2, RBM11, ZBTB24, ZDHHC23, XXBAC-B33L19.15, PSMC1P5, CCDC32, MTND5P9, LLNLR-285B5.1, RP1, SETP10, GLYATL1P2, TBC1D29P, ZSCAN12, ARL9, GLRA1, ADAMTS6, PABPC1L2A, OAZ3, ELK4,
ACSM3, RPS3AP44, RPL39P36, C12orf42, TLL2, RP11-648O15.1, RP11-159F24.2, NRIP2, CTD-2616J11.11, COA1, ZNF599, ARHGAP42P5, RNPS1P1, AC009961.5, IGKV3D-11, IGKJ3, DDX6P2, OFCC1, TTC21A, IGKJ5, CTD-2207O23.12, RPSAP76, HEATR4, ZNF566, OR7A17,
ZNF136, SMIM10, GLRA3, RP11-15B24.5, AC011330.5, AC004381.8, MARK2P4, DUX4L45, CRIPTO, ABCB1, PLA2G4D, IGHV3-43, ZNF33B, STIM1, SUCLG2P4, IGKJ4, BBIP1, AL132640.1, HSD11B1L, MDH1B, CACNA1I, IGHEP2, ERCC5, SUGP1, CLDND2,
ZNF408, ACTL11P, RPL9P3, FBXO5, CDAN1, DIPK2B, RGN, CTA-313A17.2, STX16-NPEPL1, ZNF862, BUD13, TRIM61, CTD-2192J16.17, GALNTL5, AP4M1, RP11-371E8.4, FAM86C1P, CNGA1, PAEP, TFAP2E, DUX4L31, C4BPA, S1PR1, GRAPL, HNF4A,
LIPE, MTND5P35, HMGB1P3, GTF2H2C_2, TENT5C, CEACAM5, RP11-452D2.2, RP11-278C7.1, RMDN1, SYNE2, AC009060.2, ELF3, FAM27E3, RP11-16E23.4, RP11-34P1.1, ARID2, GALNT15, AGGF1P8, SGO1, ENPP7P8, IGHJ4, LYRM2, MYPN, TBC1D26, PXMP2,
ALG1L1P, RIPPLY3, RPP40, GEMIN8, TM9SF1, ANGPT2, ICA1L, EVA1C, WNT7B, FBXO7, KASH5, AC136289.1, RPUSD4, CCDC38, FGD3, AL353662.1, CRYZL1, GLYATL1, RPS2P45, ST3GAL3, RBM15, TBC1D3B, IGKJ1, RP11-9J18.1, SLC35A2,
ZYG11A, GS1-124K5.2, KCNA7, ZNF626, SPATA31C1, RP11-104G3.2, EFCAB10, SCTR, NTRK1, CD160, NOL9, NEK10, FXYD3, LGI1, LDHAL6A, HMGB1P39, RP11-729L2.2, AC016712.1, RP11-163E9.1, RNLS, FRMD1, PACRGL, RP11-44D5.1, RPSAP36, TGIF2,
FER1L5, DYDC1, RPL18AP15, PLEKHG7, CDH15, SCNN1A, ATP1A4, SLC2A5, NUP54, BRD9, SHQ1, ABCC13, SLC7A13, SULT1E1, BMS1P17, PPT2, AMER3, DNAH14, PIGL, CFL1P2, C8orf44, RP11-646I6.3, FOXI3, EYS, BX004987.1,
ACBD4, FKBP9P1, USHBP1, ZFX, DDX31, PLEKHS1, BORCS8, CTCFL, CIAO3, RP11-12A20.7, SLC30A10, PCDHB11, ATP5MGL, AC129492.1, RSPH10B2, EGFEM1P, NPAS1, SPATA31A7, KHDC1, ZNF341, RP11-333E13.4, ZNF99, CEP104, PIP4K2C, PREP,
CHMP1B2P, RPS20P22, RP11-294O2.1, COLEC11, ANKHD1, SYPL1, IGKV3OR2-268, RP11-495P10.10, RP11-694O4.1, TTPAL, IGKJ2, CCDC198, PROX2, FUT2BP, VPS4B, IGHM, AL138479.3, TMEM167B, UBTFL9, NOX4, SIAH3, SPATA21, PGCKA1, DAQB-143M3.10, AC241377.1

Transcription factor: DMRT1 (doublesex and mab-3 related transcription factor 1)
